GO term: blood coagulation, intrinsic pathway
Species: Bos taurus
Database: Gene Ontology annotations
Description: A protein activation cascade that initiates blood coagulation, triggered when Factor XII, prekallikrein (PK) and high-molecular-weight kininogen  (HK) assemble on a suitable surface or polymer. This results in the reciprocal activation of factor XII to Factor XIIa by kallikrein, and PK to kallikrein by Factor XIIa. The resulting generation of Factor XIIa activates Factor XI to Factor XIa, which then converts Factor IX to Factor IXa. Factor IXa converts Factor X to Xa. Factor Xa then initiates the common pathway.
Identifier: GO:0007597
Synonyms: initiation of blood coagulation cascade, contact activation system; initiation of blood coagulation cascade, contact pathway
Parent terms: is a protein activation cascade; part of blood coagulation, fibrin clot formation
Aspect: biological process
Evidence codes: IBA biological aspect of ancestor; IEA electronic annotation

Genes annotated directly (2):
- F8 (coagulation factor VIII): involved in, IBA
- GP5 (glycoprotein V platelet): involved in, IBA; IEA

Genes annotated directly: involved in, IEA (4):
APOH E1B863 GP1BA GP9
